# increased protein localization to chromatin at late replication origin

Organism: Schizosaccharomyces pombe
Source: PomBase single-locus phenotype annotations

A cell phenotype observed in the vegetative growth phase of the life cycle in which the localization of a protein to chromatin at late-firing replication origins is increased.

Genes whose perturbation gives this phenotype (3):
- rif1 (telomere length regulator Rif1): rif1delta (deletion, Chromatin immunoprecipitation experiment) PMID:22279046
- sds21 (serine/threonine protein phosphatase PP1 catalytic subunit Sds21): sds21delta (deletion, Chromatin immunoprecipitation experiment) PMID:24656819
- taz1 (telomere length regulator): taz1delta (deletion, Chromatin immunoprecipitation experiment) PMID:22987637

Identifier: FYPO:0005759
Synonyms: increased protein localisation to chromatin at late replication origin; increased protein localization to chromatin at late origin; increased protein localization to chromatin at late replication origins during vegetative growth
Parent terms: is a increased protein localization to chromatin at replication origin
